# PD242118

Organism: Homo sapiens
Source: Probes & Drugs

Targets (5):
- EGFR (epidermal growth factor receptor): cellular pActivity 8.0
- HPGD (15-hydroxyprostaglandin dehydrogenase): biochemical pActivity 4.4
- KDM4E (lysine demethylase 4E): biochemical pActivity 4.4
- LMNA (lamin A/C): biochemical pActivity 4.65
- HTT (huntingtin): biochemical pActivity 4.95
